Organism: Gallus gallus
Source: Gene Ontology annotations
Aspect: biological process
Evidence codes: IEA electronic annotation

Genes annotated directly: involved in, IEA (6):
- A0A8V0Y6A7
- A0A8V0YP80
- BICD1 (BICD cargo adaptor 1)
- RAB43 (RAB43, member RAS oncogene family)
- TBC1D20 (TBC1 domain family member 20)
- USP6NL (USP6 N-terminal like)

Further genes annotated to more specific terms (15):
- CHMP3 (charged multivesicular body protein 3)
- MVB12A (multivesicular body subunit 12A)
- VPS37C (VPS37C subunit of ESCRT-I)
- LRSAM1 (leucine rich repeat and sterile alpha motif containing 1)
- CHMP2A (charged multivesicular body protein 2A)
- CHMP7 (charged multivesicular body protein 7)
- CHMP4C (charged multivesicular body protein 4C)
- VPS4B (vacuolar protein sorting 4 homolog B)
- VPS4A (vacuolar protein sorting 4 homolog A)
- CHMP1B (charged multivesicular body protein 1B)
- MVB12B (multivesicular body subunit 12B)
- VPS37B (VPS37B subunit of ESCRT-I)
- CHMP2B (charged multivesicular body protein 2B)
- CHMP5 (charged multivesicular body protein 5)
- DDX6 (DEAD-box helicase 6)

GO term: virion assembly
A late phase of the viral life cycle during which all the components necessary for the formation of a mature virion collect at a particular site in the cell and the basic structure of the virus particle is formed.
Identifier: GO:0019068
Synonyms: viral assembly; viral particle assembly; virion assembly and maintenance; virion organization; virus assembly; virus particle assembly
Parent terms: is a viral process; part of viral life cycle
Child terms with annotated genes: viral genome packaging (1); viral budding (14)
